Set: SCC-9
Species: Homo sapiens
Database: Harmonizome dataset COSMIC Cell Line Gene CNV Profiles
Description: disease: squamous cell carcinoma (Cell Line Ontology, CLO_0008969)
Set type: cell line
Association: gene-cell line associations by copy number variation of gene across cell lines
Measurement: copy number variation by microarray

High copy number (79):
LINC00381 OR2S2 CLTA LINC00347 CCIN GLIPR2 NPR2 CREB3 TLN1 TMEM8B UCHL3 COMMD6 TESK1 CA9 MELK SPAG8 CD72 HINT2 LMO7 FAM221B TPM2 MIR4667 RNF38 GBA2 RECK
HRCT1 RGP1 SIT1 OR13J1 CIMIP2B RUSC2 GNE MSMP KTN1-AS1 CTAGE11P MYORG RPL13AP3 NUDT2 PHF24 KTN1 ATG14 ATP8B5P LINC00520 FANCG KLF12 CCDC107 PIGO KIF24 TBPL2 RMRP
SPATA31F2P SPATA31G1 FBXO34 ARHGEF39 DNAJB5 ATOSB STOML2 TBC1D4 VCP DNAI1 CNTFR SIGMAR1 FAM219A CCL19 ENHO CCL27 SPMIP6 GALT SPATA31F1 DCTN3 ARID3C IL11RA RPP25L CCL21 MRPS30
HCN1 FGF10 MYCBP2 UNC13B

Low copy number (1):
- EEF1DP3 (eukaryotic translation elongation factor 1 delta pseudogene 3)
